# DLGAP2

Organism: Homo sapiens
Source: miEAA, miRTarBase mature

microRNAs (8):
- hsa-miR-20a-3p
- hsa-miR-4635
- hsa-miR-4764-5p
- hsa-miR-526b-5p
- hsa-miR-544a
- hsa-miR-578
- hsa-miR-627-3p
- hsa-miR-6738-3p
